Organism: Homo sapiens
Source: Harmonizome dataset GeneSigDB Published Gene Signatures
Set type: PubMedID
Association: gene-PubMedID associations by PubMedID of publication reporting gene signature
Measurement: association by data aggregation

Genes (1161):
AARS1, ABCB1, ABCB4, ABCB9, ABCC1, ABCC5, ABI1, ABL1, ABLIM1, ABR, ACAP1, ACKR1, ACLY, ACOT13, ACP2, ACP5, ACSL1, ACTC1, ACTR2, ACVR2A, ACYP1, ACYP2, ADA, ADCY7, ADD1,
ADD3, ADGRE1, ADGRE5, ADGRL3, ADORA2A, AFF1, AGER, AGFG1, AGGF1, AGPAT1, AHCY, AIM2, AIP, AKAP13, AKAP8, AKR1B1, AKR7A2, ALCAM, ALDH1B1, ALDH2, ALDH5A1, ALDH6A1, ALK, ALOX5AP, AMPD2,
ANAPC13, ANKMY2, ANKRD7, ANP32B, ANP32E, ANXA2, AP1B1, AP4M1, APEX1, APLP2, APOBEC3B, APOBEC3C, APOBEC3G, APOC2, AQP8, ARB2A, ARF1, ARFGEF2, ARFRP1, ARHGAP25, ARHGAP35, ARHGAP45, ARHGDIB, ARHGEF1, ARHGEF10,
ARHGEF17, ARHGEF18, ARHGEF2, ARHGEF6, ARID3A, ARID5A, ARL4C, ARPC1B, ARRB2, ASB9, ASMTL, ASPH, ASXL1, ATF2, ATF4, ATF6, ATG2A, ATG9A, ATP1A3, ATP2A3, ATP5F1A, ATP5F1C, ATP5MC3, ATP5ME, ATP5MG,
ATP5PD, ATP6V0A1, ATP6V0D1, ATRN, ATXN10, ATXN2L, B4GALT4, BANF1, BARD1, BBS4, BCAR3, BCAT1, BCAT2, BCKDHA, BCKDHB, BCL11A, BCL2, BCL2L1, BCL2L2, BCL6, BCL7A, BDH1, BICRAL, BID, BIRC3,
BLK, BLVRB, BMERB1, BMI1, BMP1, BPGM, BRD2, BRMS1, BST2, BTN3A3, BTRC, BUB1B, BUD23, C1S, CACNB1, CAD, CALM1, CAMK4, CAMP, CAPN1, CASK, CASP8, CAT, CBFA2T3, CBS,
CCDC6, CCHCR1, CCL11, CCL18, CCL22, CCL5, CCNB2, CCND1, CCND3, CCNE1, CCNE2, CCNI, CCNT2, CCR7, CCT8, CCZ1B, CD163, CD180, CD19, CD1C, CD200, CD22, CD300A, CD33, CD37,
CD38, CD47, CD53, CD55, CD72, CD74, CD79B, CD80, CD81, CDC23, CDC25A, CDC25B, CDC42, CDC6, CDH2, CDK1, CDK11A, CDK2AP2, CDK5, CDK6, CDKN1A, CDKN2C, CDKN3, CDS1, CDT1,
CELSR3, CENPS, CEP131, CFLAR, CHAF1A, CHAF1B, CHD1, CHEK2, CHKA, CHPF, CHRNA6, CHST15, CHSY1, CIC, CILK1, CIT, CITED2, CKAP4, CLCN6, CLDN18, CLDN5, CLDND1, CLEC2B, CLIC1, CLIC4,
CLINT1, CLSTN1, CLTA, CMA1, CNNM2, CNTN5, COA1, COG4, COL14A1, COL15A1, COL1A1, COL4A6, COPB2, COPE, COPS3, COQ9, COX4I1, COX5A, COX6C, COX7A2L, COX8A, CPB1, CPD, CREM, CRIM1,
CRY2, CRYBB2, CRYBG1, CRYZ, CS, CSF2RB, CSK, CSNK2A2, CSNK2B, CSPG5, CSRNP2, CSTB, CTDNEP1, CTSA, CTTN, CUX1, CUX2, CXCL8, CXCR2, CYB5A, CYB5B, CYB5R3, CYBA, CYP2A7, CYP4A11,
CYTH1, CYTH2, CYTIP, DCAF8, DCK, DDAH2, DDI2, DDIT3, DDOST, DDX17, DDX5, DDX51, DECR1, DELE1, DENND3, DENND4A, DESI2, DGCR2, DGKA, DGUOK, DHFR, DHPS, DHRS7, DIAPH1, DLG1,
DLST, DMAC2L, DNAJA1, DNAJB2, DNAJB6, DNAJC13, DNASE1L1, DNM3, DNMT1, DOLPP1, DPAGT1, DPYD, DPYSL2, DSG3, DSTYK, DUSP5, DUT, DYRK1A, E2F1, E2F2, EBP, ECH1, ECI1, EDEM1, EDRF1,
EEF1AKMT3, EEF2, EEIG1, EFCAB11, EGR2, EGR3, EHD1, EHMT2, EIF2S1, EIF2S2, EIF2S3, EIF3F, EIF3G, EIF3K, EIF4B, EIF4G2, EIF6, ELANE, ELK3, ELMO1, ELOB, ELOVL5, EMP3, ENOSF1, EP300,
EPB41, EPB41L2, EPS8, ERCC2, ERCC3, ERCC8, ERF, ESD, ESYT1, ETF1, ETS1, EVI2A, EVI2B, EWSR1, EXT2, EXTL2, EZH2, FANCA, FANCI, FAS, FBXO9, FCHSD2, FEN1, FERMT2, FGA,
FGFR2, FGR, FKBP5, FLI1, FLNA, FLOT1, FMNL1, FOXJ2, FOXN3, FSHB, FSHR, FURIN, FUT8, FYN, FZD6, G3BP2, GABARAPL1, GABARAPL2, GADD45A, GADD45B, GAP43, GARRE1, GAS1, GATAD1, GATD3,
GBE1, GBP2, GCAT, GCDH, GCH1, GCNT1, GCNT2, GDF11, GDI1, GEM, GFPT1, GGA2, GGCT, GLA, GLOD4, GLRX, GLS, GM2A, GMFG, GNA12, GNA13, GNB5, GNE, GNG7, GNPDA1,
GOLGA2, GOT2, GPD2, GPER1, GPI, GPLD1, GPNMB, GPR18, GRAMD4, GRAP, GRHPR, GRIK2, GRK5, GRM5, GRN, GRSF1, GSDME, GSK3A, GSS, GSTP1, GTF2H1, GTF2I, H2AC17, H2AZ1, H2BC10,
H3-3B, HABP4, HADH, HAS2, HAUS7, HBEGF, HCFC1, HDAC1, HDAC2, HDAC9, HERPUD1, HES1, HIF1A, HIP1, HIVEP1, HLA-DMB, HLX, HMG20B, HMGA1, HMGB2, HMGCS2, HMGN3, HNRNPL, HNRNPU, HOMER1,
HOXB6, HPCAL1, HS2ST1, HSD17B10, HSPB1, HTATIP2, HYAL2, ICAM1, ICOSLG, ID3, IDE, IDH3A, IDS, IER2, IFI16, IFI35, IFNA8, IFT20, IGBP1, IGF2BP3, IGF2R, IGLL1, IKBKE, IKZF1, IL1RN,
IL2RB, IL2RG, IL7R, ILF3, IMP4, ING1, ING2, INPP4A, INPP5B, INPP5E, INTS10, IP6K1, IPO13, IPO8, IQCB1, IQSEC1, IRF2, IRF4, IRF8, ISG20, ITGAE, ITGB3BP, ITPKB, JADE2, JOSD1,
JPT2, JUND, KAT2A, KATNB1, KCNK1, KCNN3, KCTD20, KDM2A, KDM5B, KDM5C, KDSR, KHDRBS1, KHK, KIAA0930, KIF2C, KLF12, KLF6, KLF9, KLRK1, LAMB1, LAMP1, LAPTM4A, LAPTM5, LASP1, LCAT,
LCK, LEF1, LEPROTL1, LETMD1, LGR5, LIG1, LILRA2, LILRB3, LIMCH1, LMAN2, LOXL2, LPCAT1, LPIN1, LPXN, LRBA, LRP8, LRRC15, LRRFIP1, LSM3, LSP1, LSS, LTA4H, LY86, LY9, LY96,
LYL1, LYN, MACF1, MADD, MAFF, MAFK, MALT1, MAML1, MAN2A2, MAP1B, MAP2K3, MAP2K5, MAP2K6, MAP3K12, MAP3K8, MAPK1IP1L, MAPKAPK2, MAPKAPK3, MARK3, MARS1, MAT2A, MB, MBTPS1, MBTPS2, MCAT,
MCL1, MCM3, MCM4, MCM5, MCM6, MCM7, MECOM, METAP1, METTL3, MFHAS1, MFN1, MGLL, MICU1, MIEF1, MINAR1, MINK1, MIOS, MKI67, MKRN1, MLH1, MLLT1, MMD, MPC2, MPST, MRTFA,
MS4A1, MSH6, MT2A, MT3, MTHFD2, MTHFS, MTOR, MTR, MX1, MX2, MXI1, MYB, MYC, MYCBP, MYF6, MYL6, MYL6B, MYO9B, MYOZ3, N4BP1, N4BP3, NAB2, NAGA, NAPA, NARS1,
NASP, NCALD, NCAPD2, NCAPD3, NCDN, NCF4, NCKAP1L, NCOA2, NDUFB5, NDUFB7, NDUFS7, NDUFS8, NDUFV1, NEK3, NEU1, NFATC1, NFATC2IP, NFKB2, NFKBIA, NHERF1, NINJ1, NIPSNAP1, NKG7, NME1-NME2, NME2,
NMI, NOL4, NONO, NPTN, NR1D1, NR2E3, NR4A1, NR4A3, NSD2, NTHL1, NUCLEOLIN, NUDT1, NUDT21, NUP153, NUP210, NUP88, OAS1, OAS2, OAZ1, OCRL, ODC1, OGG1, OLFML1, OSBP, OSBPL3,
OSR2, OSTF1, P2RX5, P4HA2, PACSIN2, PALM2AKAP2, PAN2, PAQR4, PASK, PATZ1, PAWR, PAX2, PCCB, PCDHGA1, PCDHGA10, PCDHGA11, PCDHGA12, PCDHGA2, PCDHGA3, PCDHGA5, PCDHGA6, PCDHGA7, PCDHGA8, PCDHGB1, PCDHGB2,
PCDHGB4, PCDHGB6, PCDHGB7, PCDHGC3, PCDHGC4, PCDHGC5, PCGF1, PCK2, PCLAF, PCNA, PCNT, PDCD4, PDE2A, PDE9A, PDK1, PDLIM3, PDLIM7, PDXDC1, PEBP1, PER1, PEX12, PEX5, PEX7, PFDN1, PFKM,
PGLYRP1, PGM3, PHB2, PHF21A, PHGDH, PHKB, PHLDA1, PHTF2, PHYHIP, PIGB, PIGF, PIK3R3, PIM1, PIM2, PIN1, PISD, PITPNA, PITPNB, PKM, PLA2G15, PLCL2, PLD3, PLEK, PLIN3, PLK3,
PLOD1, PLP2, PML, PMP22, POGZ, POLA1, POLD1, POLD3, POLD4, POLE, POLE2, POLE3, POLR3G, POP5, POU2F1, PPIC, PPIE, PPP1CA, PPP1R11, PPP1R15A, PPP1R16B, PPP2R1B, PPP2R5A, PPP2R5C, PPT2,
PRDM1, PRDX2, PRIM1, PRIM2, PRKAR2B, PRKCA, PRKCB, PRKCD, PRKD2, PRKD3, PRKDC, PRMT2, PRPF31, PRPSAP2, PRRC2A, PSMA6, PSMB10, PSMB5, PSMB9, PSMC3IP, PSMD10, PSMD4, PSMD7, PSMD9, PSME1,
PSME2, PSPH, PTBP3, PTCH1, PTGES3, PTK2B, PTOV1, PTP4A2, PTPA, PTPN1, PTPN18, PTPN6, PTPN7, PTPRC, PTPRCAP, PTPRM, PTTG1, PUDP, QPCT, QTGAL, R3HCC1, RAB11A, RAB11B, RAB14, RABGAP1L,
RABGGTA, RACK1, RAD51AP1, RAD51C, RAD54L2, RAE1, RALB, RALGAPA1, RANBP3, RARA, RASGRP1, RASGRP2, RBBP4, RBFOX2, RBL2, RBM38, RCAN2, RCBTB2, RCE1, REG1A, REL, RELB, RFC3, RFC5, RFTN1,
RGS1, RGS16, RGS2, RGS20, RHOH, RIDA, RIMS3, RLN2, RNASEH2A, RNF103, RNF126, RNF14, RNF167, RNF19B, RNF41, RPA1, RPA2, RPA3, RPE, RPL13, RPL23, RPL39L, RPLP1, RPP14, RPRD2,
RPS11, RPS18, RPS5, RRM2, RSRP1, RUNX1, RUNX3, RUSC1, RUVBL1, RXRB, RXYLT1, SAC3D1, SAFB, SAP18, SARDH, SAT1, SAXO6, SCRIB, SDC2, SDHA, SEC14L1, SEC23IP, SEC61B, SECTM1, SEL1L,
SERPINB2, SERPINB7, SETBP1, SETD1A, SETD4, SETDB1, SFI1, SFTPC, SGCE, SGK1, SH2B3, SH2D2A, SH3BP5, SHROOM2, SIGLEC7, SIT1, SKP1, SKP2, SLBP, SLC11A2, SLC12A4, SLC1A1, SLC1A4, SLC23A2, SLC25A11,
SLC25A44, SLC25A6, SLC2A3, SLC2A5, SLC35B1, SLC35G6, SLC36A1, SLC39A8, SLC3A2, SLC43A1, SLC5A6, SLC75A1, SLC7A7, SLCO2B1, SLPI, SMAD3, SMAD7, SMAGP, SMAP1, SMARCA1, SMARCA4, SMARCB1, SMARCC1, SMARCD1, SMC1A,
SMG1, SMPD1, SMYD5, SNAPC4, SND1, SNN, SNRPA, SNRPD2, SOCS1, SOD2, SORBS2, SPIB, SPON1, SPR, SPRR2D, SQSTM1, SRD5A1, SRI, SRP19, SRPK1, SRPK2, SRSF2, SRSF3, SRSF7, SS18,
SSBP2, SSR1, SSR2, SSR4, ST3GAL2, ST3GAL6, ST6GAL1, STAT1, STIM1, STK38, STMN1, STRA13, STS, STX3, STX8, SULT4A1, SUMO1, SUN1, SUN2, SUPT4H1, SURF1, SURF2, SYK, SYP, SYPL1,
TAB2, TADA2A, TAF1, TAF6L, TAGLN2, TALDO1, TBC1D1, TBC1D5, TBX2, TCAP, TCEAL1, TCF25, TCF3, TCIRG1, TCL1A, TCOF1, TCP1, TEC, TECR, TELO2, TERF2, TESK1, TFAP4, TFEC, TGFB1,
TGFBR2, TGIF2, TGOLN2, TICAM1, TIMELESS, TIPARP, TIPRL, TJP2, TK1, TKT, TLR1, TMBIM6, TMC6, TMED7, TMEM106C, TMEM109, TMEM115, TMEM131L, TMEM147, TMEM243, TMEM87A, TMEM97, TMPO, TNFAIP2, TNFAIP8,
TNFRSF17, TNFRSF21, TNFSF8, TNIP1, TNKS, TNNI2, TNP1, TOB1, TOMM20, TOMM40, TOMM7, TOP1, TP63, TPGS2, TPM4, TRADD, TRAF4, TRIB1, TRIM14, TRIM23, TRIM25, TRIM38, TSC22D2, TSLIG3A, TSNAX,
TSPAN7, TSR2, TTF2, TTN, TTR, TUBA4A, TUBB2A, TUBB3, TUBG1, TULP3, TXN, TXNRD1, TYMS, UBE2C, UBE2J1, UBE2L6, UBL3, UCHL3, UFD1, UNC119, UNG, UQCRC2, UQCRQ, USP13, VAMP2,
VAMP8, VCL, VDAC3, VEGFB, VNN2, VPS52, VRK1, VWA8, WDR45B, WEE1, WNT10B, WSB2, XBP1, XPC, XPO6, XRCC1, YME1L1, ZBTB33, ZBTB5, ZCCHC14, ZFHX3, ZFP36L1, ZFP69B, ZKSCAN5, ZMYND8,
ZNF141, ZNF146, ZNF157, ZNF177, ZNF200, ZNF202, ZNF212, ZNF467, ZNF76, ZNHIT3, ZWINT

Set: 20460173-ImmPortAnti-IgMvsControl
Study: PMID:20460173
Link: http://genesigdb.org/genesigdb/signaturedetail.jsp?signatureId=20460173-ImmPortAnti-IgMvsControl
